Organism: Homo sapiens
Source: Enrichr library PhenGenI Association 2021
Set type: genes mapped to variants associated with a trait
Resource: https://www.ncbi.nlm.nih.gov/gap/phegeni

Genes (169):
DDX10 PRKCA VCAN IRX3 NBEA JCAD WNK2 KRT18P63 EBF2 SGTA LOC100505498 LINC01262 C19orf84 TPTE2P6 CDK5P1 MIR4776-2 OSBPL1A NINJ1 FAM151B SAT2 RNA5SP112 PICALM PRND MNAT1 IL1R2
CPLX4 DLX2 UGT2B7 RAX PRNP RPL29P8 LOC102724006 KDM4C FAM9A C1orf21 NPBWR1 DENND5A GUCY1A2 MAP2K4 ELMO1 SEMA4D FRG1 CCT6P4 STC2 IRS1 MAP1LC3P LINC01254 MAFB SHBG PER3
LARP7P4 LDAH HDGFL1 USP34 CNTNAP2 NEFM MRPS36P3 ESRRG MYOCD RSU1 TRAPPC12 RPL35P4 PPP2R2A GMDS FNTAP1 COL6A6 LINC00207 SERPINB5 RB1CC1 FLJ33534 TSEN15 CMIP ZNF789 ATP12A ADAM7
GRPEL2P1 RNF144B RSL24D1P7 GNG5P5 NKX2-5 RNA5SP459 REEP3 RPL29P29 TSPAN5 RPL21P46 PRKCA-AS1 FAM9B LOC102546228 PCED1CP UGT2B11 FMO11P UBE2R2-AS1 BBS9 APOB NRG3 ATP1B2 LOC101928964 EEF1A1P39 GALNT18 TEX41
HAND1 ITGA6 CLIC4P1 HTR2A-AS1 SUMO2P2 WNT4 RPL23AP54 OSBPL11 COL6A5 MSGN1 TTC39C ZKSCAN5 GMNC CLDN23 TRBV26OR9-2 NUDT12 MYO15A BCAS3 CACNB2 MRPS18BP1 PDZRN4 RPL4P2 CBY2 CYLC2 EXPH5
C6orf89 TRERF1 NECTIN3 LINC00229 FHIT CABYRP1 PRAG1 SELENOK EIF4HP1 KCNF1 CIR1P1 CRNDE SLC39A3 GPM6A KRT8P41 PTPN7 CCL2 CD96 MS4A14 MIR4418 LOC102724164 KCNS3 RPL6P18 RNA5SP144 LINC00433
MIR5702 TPRN NRXN1 SIAH3 GLRX3 NIFKP6 DUSP10 LINC02208 HSPE1P1 PPARG RNA5SP450 LINC00560 PTPRG CYP4B1 RNA5SP438 RAB9BP1 MPDU1 RNA5SP291 COQ10BP2

Gene set: Testosterone
